Organism: Rattus norvegicus
Source: miEAA, GO Annotations indirect mature

microRNAs (1):
- rno-miR-21-3p

microRNA set: synaptic membrane adhesion (GO:0099560)
